ABprpppaapa
Caenorhabditis elegans, Alliance of Genome Resources curated wild-type expression

embryonic cell

Identifier: WBbt:0006549
Parent terms: is a embryonic cell

Genes expressed here (3):
- egl-18 (Putative transcription factor egl-18): (Nematoda Life Stage, in situ reporter) PMID:11532911
- elt-6 (Transcription factor elt-6): (Nematoda Life Stage, in situ reporter) PMID:11532911
- ten-1 (EGF-like domain-containing protein;Teneurin-1;Tox-GHH domain-containing protein): (Nematoda Life Stage, in situ reporter) PMID:15936327
